Organism: Homo sapiens
Source: miEAA, Cellular miRNAome Highly expressed mature

microRNAs (11):
- hsa-let-7a-5p
- hsa-let-7f-5p
- hsa-miR-100-5p
- hsa-miR-10a-5p
- hsa-miR-125b-5p
- hsa-miR-21-5p
- hsa-miR-22-3p
- hsa-miR-221-3p
- hsa-miR-26a-5p
- hsa-miR-27a-3p
- hsa-miR-99b-5p

microRNA set: Highly expressed in Smooth muscle cell pulmonary artery
